GO term: chromatin DNA binding
Species: Saccharomyces cerevisiae S288C
Database: Gene Ontology annotations
Description: Binding to DNA that is assembled into chromatin.
Identifier: GO:0031490
Parent terms: is a DNA binding; is a chromatin binding
Child terms with annotated genes: nucleosomal DNA binding (6); chromatin insulator sequence binding (1); chromatin loop anchoring activity (1)
Aspect: molecular function
Evidence codes: IBA biological aspect of ancestor; IDA direct assay; IMP mutant phenotype

Genes annotated directly (8):
- CHD1 (chromatin-remodeling ATPase CHD1): enables, IDA PMID:12682017
- DPB4 (DNA polymerase epsilon noncatalytic subunit): enables, IDA PMID:17491017; IBA
- GON7 (chromatin DNA-binding EKC/KEOPS complex subunit GON7): enables, IDA PMID:16874308
- HHO1 (histone H1): enables, IMP PMID:15878177
- HTZ1 (histone H2AZ): enables, IDA PMID:19834540
- KAE1 (tRNA N6-adenosine threonylcarbamoyltransferase): enables, IDA PMID:16874308
- PCC1 (chromatin DNA-binding EKC/KEOPS complex subunit PCC1): enables, IDA PMID:16874308
- RED1 (Red1p): enables, IDA PMID:12526806

Genes annotated directly: enables, IBA (4):
SWP82 PWP1 NPL6 CYC8

Further genes annotated to more specific terms (6):
MLP1, RAP1, SNF2, SWC3, SWR1, TBF1
